flotillin complex
Bos taurus, Gene Ontology annotations

A protein complex that contains flotillin-1 and flotillin-2, and may contain associated proteins. Flotillins associate into membrane microdomains resembling caveolae.

Identifier: GO:0016600
Parent terms: is a plasma membrane protein complex; part of caveola
Aspect: cellular component
Evidence codes: IBA biological aspect of ancestor; IEA electronic annotation

Genes annotated directly (4):
- CDH1 (cadherin 1): part of, IBA; IEA
- FLOT1 (flotillin 1): part of, IBA; IEA
- FLOT2 (flotillin 2): part of, IBA
- SLC6A3 (solute carrier family 6 member 3): part of, IEA
